# GOBP_RESPONSE_TO_ANESTHETIC

Organism: Mus musculus
Source: MSigDB 2026.2.Mm, GO biological process

response to anesthetic

Members (7):
Casp3, Casp9, Gabrb3, Gabrg2, S100b, Kcnq1, Slc1a1

Exact source: GO:0072347
